# lens fiber cell morphogenesis (GO:0070309)

Organism: Danio rerio
Source: FishEnrichr library GO Biological Process GeneRIF Predicted zscore
Set type: genes predicted for the term from their co-expression with genes already linked to it

Genes (76):
ajuba, akap12b, akt2, amotl2a, anln, arf1, arf5, aspm, aurkb, cad, ccnd1, ccne1, cdc25b, cdkn1ca, cdt1, cemip2, chd7, ctnna1, dla, dld, dtl, dvl2, elavl1a, ephb4b, esco2,
etv4, fbl, fermt2, fgfr1a, fzd7a, gar1, gli2a, gpc4, greb1, gspt1l, hcfc1a, hdac1, her8a, id1, igf2bp1, jam3b, lamb1a, mthfd1b, ncapd2, ncaph, pard6gb, pcna, plod1a, plxnb2a.1, prpf8,
rac1a, racgap1, rarab, rbpja, ror2, ryk, sae1, sall4, sec31a, selenoh, slc16a1b, smad1, smarca4a, smo, snu13b, sox11b, sox19a, ssrp1a, sulf1, tnpo2a, ttk, uhrf1, utp25, vangl2, wls,
yap1
